MAK (male germ cell associated kinase)
Homo sapiens, KEA3, GTEx.coexp library

Content: genes co-expressed with the kinase across GTEx samples

Co-expressed genes (300):
ABTB1, ADAM8, ADGRE2, ADGRE3, ADGRG3, AGTRAP, ALOX5, ALOX5AP, ALPK1, ALPL, AOAH-IT1, AOC2, AP5B1, APBB1IP, APOBEC3A, APOBR, AQP10, AQP9, ARHGAP25, ARHGAP9, ARHGDIB, ARID3A, ARL11, ARMH2, ARRB2,
B3GALT4, B9D2, BASP1-AS1, BIN2, BST1, C16orf54, C19orf38, C1orf162, C3orf62, C3orf86P, C5AR2, C5orf67, CARD8-AS1, CASP5, CATIP-AS1, CBL, CCNJL, CCR2, CD300LF, CD53, CEACAM4, CEP19, CFAP92, CFP, CHIC2,
CIDEB, CKLF, CLEC12B, CLEC4A, CLEC4C, CLEC4D, CLEC4E, CMTM1, CNEP1R1, CNGA4, COP1, CPPED1, CR1, CRLF3, CSF2RA, CSF2RB, CSF3R, CSNK1A1L, CWF19L1, CXCR1, CXCR2, CYB5R4, CYP1B1-AS1, CYTH4, DHRS13,
DNAAF11, DNAH17, DOK3, DPEP2, DUSP18, EFCAB8, EFHD2, EVI2B, FAM157A, FAM53C, FCER1G, FCGR1BP, FCGR2A, FCGR3B, FFAR2, FGD3, FGR, FLOT2, FPR1, FPR2, FRAT1, FRAT2, FUT7, GAPT, GCA,
GCM1, GLT1D1, GMFG, GMIP, GNAT2, GPR141, GPSM3, GRK6, H3-3A, HAUS4, HCG27, HCK, HCLS1, HLA-C, HRH2, ICAM3, IFITM2, IGSF6, IL10RB, IL17RA, IL18R1, IL18RAP, IMPDH1, INKA2, ITGAM,
JAML, KCNE1, KCNE3, KCNH7, KCNJ2, KIAA0825, LAT2, LCP1, LILRA1, LILRA2, LILRA5, LILRA6, LILRB3, LINC00243, LINC00528, LINC00937, LINC01270, LINC01271, LINC01410, LINC01506, LINC01907, LINC02213, LINC02218, LINC02285, LINC02288,
LINC02289, LINC02908, LIPN, LPAR2, LRRC25, LUCAT1, LYN, MBOAT7, MCEMP1, MEFV, MIR646HG, MKNK1-AS1, MMP25, MNDA, MSL3, MSRB1, MTX1, MXD3, MYD88, MYO1F, NAIP, NCF1B, NCF1C, NCF2, NCF4,
NCF4-AS1, NFAM1, NFE2, NFE4, NHSL2, NLRC4, NLRP12, NME8, NMI, NOXRED1, NPL, NRBF2, NSMCE1-DT, NSUN7, NT5DC4, OLAH, OPRL1, OSCAR, P2RY13, PEAK3, PELATON, PFKFB4, PGS1, PIK3CD-AS1, PIK3CG,
PIRAT1, PLBD1, PLXNC1, PPM1M, PPP1R3D, PPP2R3C, PROK2, PSENEN, PTAFR, PYGL, QTGAL, RABIF, RALB, RARA-AS1, RASGRP4, REM2, RGL4, RGS18, RGS19, RHOG, RIN3, RIPOR2, RNF149, RPS6KA1, RSPH14,
S100Z, S1PR4, SCLT1, SECTM1, SELL, SELPLG, SENCR, SHKBP1, SIGLEC14, SIGLEC5, SIGLEC7, SIGLEC9, SIRPB1, SIRPB2, SLA, SLC12A9, SLC22A4, SLC26A8, SLC31A2, SLC9A8, SMAP2, SORL1, SOWAHD, SPATA1, SPI1,
SRGN, SRPK1, ST20, ST8SIA4, STX11, STXBP2, TACC3, TAS2R40, TASL, TBXAS1, TIPE2, TLR1, TLR2, TLR4, TLR5, TLR6, TLR8, TLR8-AS1, TLR9, TMEM260, TMEM71, TNFRSF10C, TNFSF13B, TOP3A, TPK1,
TREML2, TREML3P, TSEN34, TUBB1, TYROBP, UBR5-DT, UBXN2B, USB1, USP15, VAV1, VIM-AS1, VNN2, VSIR, WAS, XKR8, XPO6, ZDHHC18, ZNF18, ZNF20, ZNF200, ZNF230, ZNF319, ZNF396, ZNF467, ZNF746
